Organism: Sus scrofa
Source: Gene Ontology annotations
Aspect: molecular function
Evidence codes: IBA biological aspect of ancestor; IEA electronic annotation

Genes annotated directly (1):
- ERAL1: enables, IBA; IEA

Genes annotated directly: enables, IBA (4):
EMG1 RPS5 UTP25 MRPS7

Genes annotated directly: enables, IEA (24):
PASK, IMP3, MRPL20, MRPS27, DDX28, IMP4, A0A287AW71, FASTKD5, SBDS, FASTKD2, RCC1L, NPM1, TACO1, PTCD1, A0A287BM12, NGRN, RPL23A, BRIX1, MRPS6, RPF1, RPS4X, DDX21, RPL9, PTCD3

Genes annotated directly: enables, IEA; IBA (4):
RPF2, MRPL16, RPS9, PPAN

Further genes annotated to more specific terms (23):
- A0A287BCR5
- A0A8W4F6T5
- A0A8W4FFM0
- A0A8W4FIA5
- BOP1 (BOP1 ribosomal biogenesis factor)
- CAVIN1 (caveolae associated protein 1)
- DDX55 (DEAD-box helicase 55)
- GTF3A (general transcription factor IIIA)
- I3LBH4
- LIPE (lipase E, hormone sensitive type)
- MAP3K20 (mitogen-activated protein kinase kinase kinase 20)
- MDM2 (MDM2 proto-oncogene)
- MRPL11 (mitochondrial ribosomal protein L11)
- MRPL18 (mitochondrial ribosomal protein L18)
- NOP53 (NOP53 ribosome biogenesis factor)
- NSUN4 (NOP2/Sun RNA methyltransferase 4)
- PES1 (pescadillo ribosomal biogenesis factor 1)
- RPL12 (ribosomal protein L12)
- RPL23 (ribosomal protein L23)
- RPL5 (ribosomal protein L5)
- RPUSD4 (RNA pseudouridine synthase D4)
- RRS1 (ribosome biogenesis regulator 1 homolog)
- UTP23 (UTP23 small subunit processome component)

GO term: rRNA binding
Binding to a ribosomal RNA.
Identifier: GO:0019843
Parent terms: is a RNA binding
Child terms with annotated genes: 5S rRNA binding (9); rRNA primary transcript binding (4); large ribosomal subunit rRNA binding (11); small ribosomal subunit rRNA binding (3)
